Gene list: Genital Neoplasms, Female
Species: Homo sapiens
Database: Harmonizome dataset CTD Gene-Disease Associations
Link: http://ctdbase.org/detail.go?type=disease&acc=MESH:D005833
Set type: disease
Association: gene-disease associations by manual literature curation
Measurement: association by literature curation

Genes (110):
HP MDM2 GPX3 ERBB2 C3 NR1I2 RFC5 ABCB1 PTEN TOP2A H2AX MCL1 POR ARHGDIA PF4 VCAN WNT4 PRC1 ATF3 KLF2 MAD2L1 EPCAM NME1 GPX1 CTNNB1
TNC VCAM1 RB1 NRP1 GSTM1 CYCS AURKA INHBA CASP12 FAS WNT3 CTSL BMP4 MOK CALR BNIP3 LDHA CDC25C STMN1 BBC3 THBS1 RAC1 BCL2 CCNG1 MAPK8
RRM2 BUB3 BRCA1 FMOD MYC MGMT BTG2 GSTP1 CAV1 CCAR1 IL6 DUSP3 TRIM28 REV3L NDUFS8 TNFRSF10B CP CASP1 CD81 TYMS MT1A IGFBP3 MT2A NEXN CASP8
MEX3B CD151 MAP2K1 PKP2 PCOLCE NFATC3 BAD ABCC3 TLR4 CTTN FCGR2A TFAP2A CLU CD4 FASLG DSP E2F3 COL6A2 VEGFA CLDN7 FSHR CSNK2A2 MT-CO2 SOD2 SRGN
ABCG2 CDK4 TNFSF10 HSPB1 CXCL10 LHB ERCC5 CCNE1 RRM2B USP18
